Organism: Homo sapiens
Source: Enrichr library Rummagene transcription factors
Set type: gene sets mined from supplementary tables of open-access papers
Resource: https://rummagene.com/

Genes (61):
- SIDT1 (SID1 transmembrane family member 1)
- SET (SET nuclear proto-oncogene)
- SERPING1 (serpin family G member 1)
- DGAT1 (diacylglycerol O-acyltransferase 1)
- PRSS23 (serine protease 23)
- NOTCH1 (notch receptor 1)
- PIAS2 (protein inhibitor of activated STAT 2)
- SOD1 (superoxide dismutase 1)
- ACSL1 (acyl-CoA synthetase long chain family member 1)
- SETSIP (SET like protein)
- CCNB2 (cyclin B2)
- KIF23 (kinesin family member 23)
- BASP1 (brain abundant membrane attached signal protein 1)
- CD28 (CD28 molecule)
- CCL20 (C-C motif chemokine ligand 20)
- NKX2-2 (NK2 homeobox 2)
- RAB14 (RAB14, member RAS oncogene family)
- TFF3 (trefoil factor 3)
- STC1 (stanniocalcin 1)
- CCNG1 (cyclin G1)
- TMPRSS2 (transmembrane serine protease 2)
- SMURF2 (SMAD specific E3 ubiquitin protein ligase 2)
- CKS2 (CDC28 protein kinase regulatory subunit 2)
- SDHA (succinate dehydrogenase complex flavoprotein subunit A)
- TPI1 (triosephosphate isomerase 1)
- PFKL (phosphofructokinase, liver type)
- POLR2E (RNA polymerase II, I and III subunit E)
- TFB2M (transcription factor B2, mitochondrial)
- IFI44 (interferon induced protein 44)
- GSTA1 (glutathione S-transferase alpha 1)
- HBEGF (heparin binding EGF like growth factor)
- GSTA5 (glutathione S-transferase alpha 5)
- HMBS (hydroxymethylbilane synthase)
- CDKN3 (cyclin dependent kinase inhibitor 3)
- HSD3B7 (hydroxy-delta-5-steroid dehydrogenase, 3 beta- and steroid delta-isomerase 7)
- CDC5L (cell division cycle 5 like)
- HK2 (hexokinase 2)
- FBN1 (fibrillin 1)
- AFAP1 (actin filament associated protein 1)
- MYH3 (myosin heavy chain 3)
- OLFM4 (olfactomedin 4)
- NFKBIA (NFKB inhibitor alpha)
- MX1 (MX dynamin like GTPase 1)
- GSTA3 (glutathione S-transferase alpha 3)
- APOA1 (apolipoprotein A1)
- MX2 (MX dynamin like GTPase 2)
- APH1A (aph-1A gamma-secretase subunit)
- PKHD1 (PKHD1 ciliary IPT domain containing fibrocystin/polyductin)
- DHCR7 (7-dehydrocholesterol reductase)
- TFPI (tissue factor pathway inhibitor)
- NRP1 (neuropilin 1)
- NFKBIB (NFKB inhibitor beta)
- GSTA2 (glutathione S-transferase alpha 2)
- CSF2RB (colony stimulating factor 2 receptor subunit beta)
- ACOT8 (acyl-CoA thioesterase 8)
- CLDN19 (claudin 19)
- AVIL (advillin)
- TNFRSF4 (TNF receptor superfamily member 4)
- ANXA9 (annexin A9)
- CASP7 (caspase 7)
- EXOSC4 (exosome component 4)

Set: PMC6042247-NIHMS966841-supplement-Sup Table 2.xlsx-Gene Sets-NEUROD1 NEUROD1
Study: PMC6042247
